Gene list: Oxazepam
Species: Homo sapiens
Database: Harmonizome dataset HMDB Metabolites of Enzymes
Description: A 1,4-benzodiazepinone that is 1,3-dihydro-2H-1,4-benzodiazepin-2-one substituted by a chloro group at position 7, a hydroxy group at position 3 and phenyl group at position 5. (Chemical Entities of Biological Interest Ontology, CHEBI_7823)
Link: http://www.hmdb.ca/metabolites/HMDB14980
Set type: metabolite
Association: protein-metabolite associations by manual literature curation
Measurement: association by literature curation

Genes (23):
GABRA3, GABRA5, GABRB3, GABRA1, GABRG2, CYP3A7, GABRB1, GABRG1, GABRA4, CYP3A5, GABRR1, GABRD, GABRB2, GABRA6, CYP3A4, GABRQ, GABRR3, GABRG3, GABRE, GABRP, CYP3A43, GABRR2, GABRA2
